# MP:0001548 hyperlipidemia

Organism: Mus musculus
Source: Enrichr library MGI Mammalian Phenotype 2017
Set type: genes associated with a phenotype

Genes (18):
- Acox1 (acyl-Coenzyme A oxidase 1, palmitoyl)
- Apoe (apolipoprotein E)
- Cavin1 (caveolae associated 1)
- Cpt1c (carnitine palmitoyltransferase 1c)
- Cyb5r4 (cytochrome b5 reductase 4)
- Dlk1 (delta like non-canonical Notch ligand 1)
- Kdm3a (lysine (K)-specific demethylase 3A)
- Lepr (leptin receptor)
- Lmf1 (lipase maturation factor 1)
- Lpl (lipoprotein lipase)
- Lrp6 (low density lipoprotein receptor-related protein 6)
- Nos3 (nitric oxide synthase 3, endothelial cell)
- Pparg (peroxisome proliferator activated receptor gamma)
- Rasa3 (RAS p21 protein activator 3)
- Rrm2b (ribonucleotide reductase M2 B (TP53 inducible))
- Slc37a4 (solute carrier family 37 (glucose-6-phosphate transporter), member 4)
- Slc52a3 (solute carrier protein family 52, member 3)
- Wrn (Werner syndrome RecQ like helicase)
